TLK1 (tousled like kinase 1)
Homo sapiens, KEA3, The Kinase Library library

Content: substrates predicted from peptide-array kinase motifs

Predicted substrates (754):
ABCE1, HNRNPUL1, CELF1, VTN, SMARCAD1, NUPR1, SNN, CASP8AP2, ARHGAP22, RNF34, DSG2, ARHGAP21, PSEN2, NASP, EXPH5, SF3B1, LMNA, BRCA2, UBR4, HERC2, KIAA0930, BRAT1, SPTBN1, KMT2C, FOXO3,
SEMA4D, AEBP2, MIER3, MAP4K3, BCCIP, ARVCF, SMN1, TXNDC17, PBRM1, ZDHHC5, PARD3, ZDBF2, RAB34, RUBCN, TIA1, CCDC124, BECN1, DNMBP, NUMB, ABCA3, TMEM41B, PEX1, PJA2, ENTR1, KDM5A,
BTK, SETD2, TMEM26, PALMD, PRP4K, EFR3B, POLR2M, MRTFB, NFATC2, PTPN14, WDHD1, KCNJ5, PPP1R13L, MLPH, SIPA1, CEP350, PLCH1, ITPRID2, SELPLG, SNX29, CEP164, ARHGEF18, ESR1, MSL2, MYL3,
RTN4, STAC3, ATAD2, FKBP15, GTPBP1, TJP2, ARHGEF11, ORC1, SZRD1, USF1, DCLRE1A, LIMCH1, DTWD2, LRRC66, NPEPPS, USO1, PHF10, DNAJB12, RABEPK, CAV2, RANBP10, SMARCC2, TSC2, MIGA2, SAFB,
ARFIP2, SEMA4F, CLASP2, UBR5, PHLDB2, EMD, MYH9, CFTR, CASP7, MSI2, TPM3, MAP1B, TNNI3, CLNS1A, LSR, PWP1, VIM, BCL7C, BOD1L1, NUCLEOLIN, ACOT2, MEOX2, CENPE, CDK12, SRSF10,
ATOX1, BDKRB2, KIDINS220, NOLC1, USP42, DENND4A, KIF20A, PWP2, YAF2, PRMT5, MED1, ARMCX3, ANKRD11, ANXA5, MED7, SLC12A4, IGHMBP2, ATAD2B, PTPN1, REPS1, TNFAIP1, ARHGDIA, WAPL, SORBS1, MIER1,
TERF2IP, PHAX, ANXA1, ZNF646, ATP7A, SEPTIN9, TDP2, WBP4, ATP5PB, MAPK6, NACA, TPR, EYA4, CENPF, C3AR1, EIF4B, GRB10, DPF3, TCOF1, RBM25, ARHGAP15, CNTNAP1, LMO7, ESCO2, HJURP,
ERCC6L, ATF1, SMN2, SVIL, CHRM2, CIAPIN1, GNL2, PGR, FXR1, RANBP1, BSN, FUS, CAVIN2, MGA, CEP97, TBX2, EIF3A, KIF2A, FAM174B, SYNM, WDR48, IRAG2, SPAG5, RACGAP1, CLN3,
CNOT3, KAT5, SMC1A, BMP2, BCAR1, TPM4, SH2D3A, STK17B, CTR9, PPIP5K2, RFC1, BRCA1, FGFR1, AHCTF1, UIMC1, RSRC1, AFF4, TANK, MLX, SMC4, INSIG2, PRKAR1B, CCR7, BPTF, ZNF217,
RELT, INO80B, KLHDC4, BDP1, SFSWAP, PIEZO2, JCAD, SCML2, YEATS2, KDM2A, ZNF322, ASF1B, LARP7, LTV1, MVB12B, ANK2, SRSF9, PHF14, KCNJ12, TRMT10A, NUP98, ANKIB1, RREB1, FAM169A, MRPS18B,
MDC1, IFI16, ZBTB40, SPDL1, HSP90AB1, CYP3A4, RIOK2, CDCA2, CLSPN, RIF1, FTSJ3, ASPM, KNL1, VCP, CAMSAP2, NHSL2, MBD1, RIOK1, NAP1L4, TRIP12, MAP4K2, NRAP, SIX5, CNOT2, CLOCK,
KMT2D, MAP4, PTPN21, ZBTB7A, SFPQ, FRYL, PALM2AKAP2, NCAPH, PLK1, NEMF, MYLK, MTMR3, PIK3R1, RCOR1, MYH2, GAB1, PIK3R2, PPP2R1A, CANT1, IQGAP1, ANAPC5, CDC37, ABCC4, GIT1, CYTIP,
HTATSF1, CEBPD, SLC38A12, SP1, BAG3, AMFR, PARD3B, APC, SEC62, KDM3B, L1CAM, CEP170, PIK3AP1, ATXN2L, MYL6, HNRNPA3, PRORP, CALD1, HYOU1, MAGEC1, EVA1B, CHAF1A, ZNF106, DBR1, DBN1,
CEP43, LRBA, PLEKHF2, EPS8, AFDN, OSBPL3, SLC4A1AP, YBX1, TJP3, MOB1B, BACE1, PATJ, PCM1, STARD10, VPS26A, SPTAN1, HNRNPA1, LIMA1, TMEM117, TTN, C2CD2L, UTP15, HPS5, MSLN, FANCB,
TCF7, PLEKHM2, USP34, AMPH, DDX21, TEPSIN, CDC45, RLIM, ORC6, RAD18, SIKE1, EFCAB6, PRKCZ, RBM14, DCAF5, BCL7B, CHD7, DCTN1, MPHOSPH10, ARPC1B, LPXN, MITF, MYH1, ZNF654, IRF3,
ATP5ME, SMARCA2, DNMT3B, PPP4R3A, PRDX6, HSP90AA1, ZC3HAV1, ABCF1, SLC19A1, RETREG3, LDHA, TRAF3, MAP3K4, ZEB1, CPD, CASZ1, NSUN2, HMGCS1, ATF4, PRDM16, SV2A, RABGAP1L, INF2, ZMYND8, EIF4EBP1,
HSPBP1, RPRD1B, KCNJ4, NPM1, TNS2, CEP72, EEF2K, MTRES1, BAZ2B, PAK2, RFFL, EPB41, SCAF1, KLHL22, PNKD, KIZ, ARHGDIB, SLC20A2, SLC38A2, AKAP12, ZNF407, ITGB5, PARP1, FRMD4A, GPATCH2L,
DMTN, USP24, UFL1, AXIN2, EHBP1, H1-0, CDH3, SUPT16H, SAP30BP, CHGA, FCHSD2, UCHL3, SP100, XRCC1, PHF3, TMEM131, ITGA9, AKAP11, TPM2, FBN1, MAT2B, UBE2E1, SLC12A6, KDM1A, PPM1L,
CENPC, CCDC18, INCENP, PARD6A, TOR3A, CDC23, MRE11, WASHC2C, SPIRE1, BCAS1, PLXNB2, NCAPH2, CLASP1, PROSER2, KIAA1671, ANXA2, MIS18A, PABPC4, BMS1, PDXDC1, SAP30L, CAMSAP1, TMPO, ZNF768, ARFGAP3,
RNF4, ODF2, EIF5B, CCDC12, ITPR1, F5, PIGR, MTA1, ITGB3BP, MDM2, VEZT, IKZF1, CPAP, PCNX1, LEMD3, MAGI3, NEK7, BIVM-ERCC5, HNF4A, OXR1, DPF2, MAP3K5, ASAP1, PAXBP1, HOXC11,
PRR12, SURF2, SRSF6, SLK, KDR, USP15, TRIP4, HOMER3, FBRSL1, ERCC6, STK11, USP14, LSG1, PODXL2, KMT2B, ARHGAP18, TNFRSF18, PTPN12, DCK, NAPA, CHD6, RPGR, PRKDC, ZRANB2, ANXA6,
SDE2, ABLIM3, MAP2, ACAP2, CDK13, TP53BP1, PPP1R1B, TNIK, TAOK3, CLIC4, SERBP1, TLE7, TTC4, RNF115, PLPP1, UPF1, SMARCA4, ETS2, MYOZ1, BIRC6, TOR1AIP1, ZNF687, ZNF609, CHEK2, PRDM10,
CLINT1, RSF1, ATAD5, ILF2, AATF, AIP, DENND1B, ICAM3, PPHLN1, ACOT1, FN1, DOCK11, CLCN2, OSTF1, THRAP3, RECQL, ZC3H4, SMARCE1, DIDO1, LRRFIP1, TCF12, TACC1, BUB1B, KDM4A, PSEN1,
TLK1, CTNND1, LRCH1, CCT3, DES, STK4, CPNE3, ZNF420, RACK1, PLA2G4A, FLNC, NUSAP1, MYCBP2, IRS2, RNASEH2A, SLC12A7, TRAF7, STIM1, KIF14, YJU2, API5, ZC3H18, MFAP1, EPHB4, SAFB2,
TBC1D2B, NFRKB, NFAT5, AKAP1, POLR2E, SUDS3, PTGES3, RUVBL2, ESF1, CDC20, MYH7, FLVCR2, HIRIP3, OPRM1, ARID4A, STAG2, MAPK7, WDR44, ZNF24, PFDN4, USP47, PPP2R2D, ATP6V0A2, SON, BTBD7,
LMTK2, LRSAM1, BEGAIN, ARHGEF10, MTCL2, CDK11A, ADNP, OCRL, SART1, KCTD9, CD5, MSR1, CASP2, ACIN1, STAG1, CDH1, QSER1, FMOD, MYH6, MOB1A, VPS50, LRRK1, NPAT, SRRM2, SLC35A5,
KRI1, POLL, APOB, PPFIBP1, RNF220, CRAMP1, FAM174C, PKMYT1, SMIM1, LIMD1, LAT, ATM, PXDN, ZNF740, DNMT1, GDPD3, NUP50, ARHGAP6, SDCBP, WASHC2A, TOP2A, HINT1, ZSCAN25, PHF20L1, RB1CC1,
FAM117A, FTH1, G3BP2, XPO1, TAF1, KALRN, TNPO1, GTF2I, MCRS1, SIPA1L3, PGRMC2, BCR, TMEM9, EIF4G1, ARHGAP30, TOP2B, ATP5F1A, ZBTB46, FTO, MYH4, CPS1, TMEM201, MRTFA, ZBTB1, NES,
OBSCN, EFTUD2, HDGFL2, UBXN7, MINK1, ATP2B4, KLHDC7B, PHRF1, SPP1, ABRAXAS2, MIER2, ZHX1, CNKSR1, PRUNE2, PTK2, PLAU, AHNAK2, OBI1, NAPB, TRAF6, ATR, LOC102724159, HOXC4, ATP2B1, MFF,
CNKSR3, BMP2K, TPX2, HNRNPA1L2, ERCC5, RPS28, UBE4B, MAP1A, SF3B2, TJP1, CDV3, INSIG1, ARHGAP5, RALGPS2, GCOM1, KANSL2, CDK11B, FAM241A, CCDC120, INTS1, CHD1, SYAP1, SDF4, DVL3, MCPH1,
GTF3C1, SHCBP1, PTPN13, TERF2
